# abnormal nucleosome positioning in heterochromatin

Organism: Schizosaccharomyces pombe
Source: PomBase single-locus phenotype annotations

A cellular process phenotype observed in the vegetative growth phase of the life cycle in which nucleosome positioning in regions of heterochromatin is abnormal. Nucleosome positioning is the ordering of successions of nucleosomes into regular arrays so that nucleosomes are positioned at defined distances from one another.

Genes whose perturbation gives this phenotype (2):
- clr4 (histone lysine H3-K9 methyltransferase (Suv39) Clr4): clr4delta (deletion, Other) PMID:21844224
- spt6 (transcription elongation factor Spt6): spt6delta (deletion, Chromatin immunoprecipitation experiment) PMID:23851719; spt6-K20 (partial_amino_acid_deletion, Not assayed or wild type, Chromatin immunoprecipitation experiment) PMID:23851719

Further genes annotated to more specific terms (4):
asf1, hrp3, htb1, pob3

Identifier: FYPO:0000855
Synonyms: abnormal nucleosome positioning in heterochromatin during vegetative growth; abnormal nucleosome spacing in heterochromatin
Parent terms: is a abnormal nucleosome positioning
Child terms with annotated genes: increased nucleosome occupancy at subtelomere (1); decreased nucleosome occupancy at subtelomere (1); decreased nucleosome occupancy at centromeric heterochromatin (2)
